metencephalic artery
Danio rerio, Alliance of Genome Resources curated wild-type expression

These arteries branch dorsally from both sides of the posterior communicating artery looping up to join with the opposite MtA as well as with both middle cerebral veins at the dorsal midline of the head.

Identifier: ZFA:0005084
Synonyms: metencephalic arteries
Parent terms: is a artery
Aspect: zebrafish anatomy

Genes expressed here (4):
- dll4 (delta like canonical Notch ligand 4): (Pharyngula:Prim-25, RNA in situ) PMID:25969392
- mb (myoglobin): (Hatching:Long-pec, RNA in situ) PMID:19378255
- tpm4a (tropomyosin 4a): (Hatching:Long-pec, RNA in situ) PMID:18583338
- cdh5 (cadherin 5): (Hatching:Long-pec, RNA in situ) PMID:16719917
